Organism: Homo sapiens
Source: CellMarker 2.0
Tissue: Rectum
Condition: Rectal Cancer

Marker genes (1):
- B3GAT1 (beta-1,3-glucuronyltransferase 1): reported as CD57; experiment (PMID 31069154)

Cell type: Exhausted T(Tex) cell, Rectum, Rectal Cancer
Cell Ontology: CL:0011025
Papers: Localization-associated immune phenotypes of clonally expanded tumor-infiltrating T cells and distribution of their target antigens in rectal cancer. Oncoimmunology 2019 (PMID 31069154)
